Labyrinthitis
Homo sapiens, Enrichr library PheWeb 2019

Set type: genes mapped to variants associated with a trait
Resource: http://pheweb.sph.umich.edu/

Genes (14):
- AC005082.1
- AGXT2 (alanine--glyoxylate aminotransferase 2)
- DNAJC21 (DnaJ heat shock protein family (Hsp40) member C21)
- ETV5 (ETS variant transcription factor 5)
- FGF13 (fibroblast growth factor 13)
- IRX2 (iroquois homeobox 2)
- NUP42 (nucleoporin 42)
- NXPH1 (neurexophilin 1)
- PABPC4L (poly(A) binding protein cytoplasmic 4 like)
- PCDH10 (protocadherin 10)
- SHISA3 (shisa family member 3)
- SLITRK6 (SLIT and NTRK like family member 6)
- TRMT44 (tRNA methyltransferase 44 homolog)
- TTC23L (tetratricopeptide repeat domain 23 like)
